chylomicron
Gallus gallus, Gene Ontology annotations

A large lipoprotein particle (diameter 75-1200 nm) composed of a central core of triglycerides and cholesterol surrounded by a protein-phospholipid coating. The proteins include one molecule of apolipoprotein B-48 and may include a variety of apolipoproteins, including APOAs, APOCs and APOE. Chylomicrons are found in blood or lymph and carry lipids from the intestines into other body tissues.

Identifier: GO:0042627
Parent terms: is a plasma lipoprotein particle
Child terms with annotated genes: mature chylomicron (1)
Aspect: cellular component
Evidence codes: IBA biological aspect of ancestor; IEA electronic annotation

Genes annotated directly (6):
- APOA1 (apolipoprotein AI): part of, IBA
- APOA4 (apolipoprotein A4): part of, IBA; IEA
- APOA5 (apolipoprotein A5): part of, IBA; IEA
- APOB (apolipoprotein B): part of, IEA
- APOC3 (apolipoprotein C3): part of, IBA
- APOV1 (apovitellenin 1): part of, IEA
